GOMF_C_METHYLTRANSFERASE_ACTIVITY
Homo sapiens, MSigDB 2026.2.Hs, GO molecular function

C-methyltransferase activity

Exact source: GO:0008169

Members (8):
- NOP2 (NOP2 nucleolar protein)
- TRMT2A (tRNA methyltransferase 2A)
- NSUN5 (NOP2/Sun RNA methyltransferase 5)
- COQ5 (coenzyme Q5, methyltransferase)
- NSUN4 (NOP2/Sun RNA methyltransferase 4)
- NSUN6 (NOP2/Sun RNA methyltransferase 6)
- NSUN2 (NOP2/Sun RNA methyltransferase 2)
- TRMT2B (tRNA methyltransferase 2B)
